Disease: Simpson-Golabi-Behmel syndrome type 1
Species: Rattus norvegicus
Database: Alliance of Genome Resources disease annotations
Description: A syndrome characterized by pre- and postnatal overgrowth and craniofacial, skeletal, cardiac and renal abnormalities and has material basis in mutation in the gene encoding glypican-3 (GPC3) on chromosome Xq26.
Identifier: DOID:0060248
Synonyms: bulldog syndrome; DGSX; DGSX Golabi-Rosen syndrome; dysplasia gigantism syndrome, X-linked; Golabi-Rosen syndrome; mental retardation-overgrowth syndrome
Parent terms: is a X-linked recessive disease; is a intellectual disability; is a congenital heart disease; is a syndrome; is a Cardiac Arrhythmias; is a Gigantism
Evidence codes: IEA electronic annotation

Associated genes (1):
- Gpc3 (glypican 3): implicated via orthology, IEA based on GPC3 (Hsa), Gpc3 (Mmu)
